Organism: Homo sapiens
Source: CellMarker 2.0
Tissue: Lung
Condition: normal

Marker genes (14):
- BANK1 (B cell scaffold protein with ankyrin repeats 1): experiment (PMID 35213222)
- CD19 (CD19 molecule): experiment (PMID 31892341, 32603599, 34127431, 34330889)
- CD5 (CD5 molecule): experiment (PMID 34313733)
- CD79A (CD79a molecule): experiment (PMID 31892341, 32603599, 33083004, 33657410, 34127431, 34603282)
- CD79B (CD79b molecule): experiment (PMID 33657410)
- IGHA1 (immunoglobulin heavy constant alpha 1): experiment (PMID 34603282)
- IGHG3 (immunoglobulin heavy constant gamma 3 (G3m marker)): experiment (PMID 34603282)
- IGHM (immunoglobulin heavy constant mu): experiment (PMID 34603282)
- IGKC (immunoglobulin kappa constant): experiment (PMID 34603282)
- IL10 (interleukin 10): experiment (PMID 34313733)
- ITGAM (integrin subunit alpha M): experiment (PMID 34313733)
- MS4A1 (membrane spanning 4-domains A1): reported as CD20; experiment (PMID 31892341, 33657410, 33879239, 34127431, 34603282, 34914922)
- PTPRCAP (protein tyrosine phosphatase receptor type C associated protein): experiment (PMID 34603282)
- TNFRSF17 (TNF receptor superfamily member 17): experiment (PMID 34603282)

Cell type: B cell, Lung
Cell Ontology: CL:0000236
Papers: scRNA-seq assessment of the human lung, spleen, and esophagus tissue stability after cold preservation. Genome biology 2020 (PMID 31892341) | Single-Cell Transcriptomic Analysis Identifies a Unique Pulmonary Lymphangioleiomyomatosis Cell. American journal of respiratory and critical care medicine 2020 (PMID 32603599) | Single-cell transcriptome atlas of lung adenocarcinoma featured with ground glass nodules. Cell discovery 2020 (PMID 33083004) | COVID-19 immune features revealed by a large-scale single-cell transcriptome atlas. Cell 2021 (PMID 33657410) | IFN-γ and TNF-α drive a CXCL10+ CCL2+ macrophage phenotype expanded in severe COVID-24 lungs and inflammatory diseases with tissue inflammation. Genome medicine 2021 (PMID 33879239) | AI-guided discovery of the invariant host response to viral pandemics. EBioMedicine 2021 (PMID 34127431) | Marginating transitional B cells modulate neutrophils in the lung during inflammation and pneumonia. The Journal of experimental medicine 2021 (PMID 34313733) | Multimodal single-cell omics analysis identifies epithelium–immune cell interactions and immune vulnerability associated with sex differences in COVID-19. Signal transduction and targeted therapy 2021 (PMID 34330889)
